Organism: Homo sapiens
Source: Rat Genome Database disease ontology annotations
Evidence codes: IAGP association of genotype and phenotype

Genes annotated directly (1):
- RRP12 (ribosomal RNA processing 12 homolog): IAGP from ClinVar; IAGP from OMIM

Disease: Idiopathic Basal Ganglia Calcification 11
A condition characterized by brain calcifications associated with variable neurologic phenotypes ranging from infantile-onset progressive generalized dystonia and spasticity to adult-onset ataxia and cognitive impairment. Caused by homozygous mutation in the RRP12 gene on chromosome 10q24.
Identifier: DOID:9009444
Synonyms: BASAL GANGLIA CALCIFICATION, IDIOPATHIC, 11, AUTOSOMAL RECESSIVE; IBGC11
Parent terms: is a basal ganglia calcification
